mantle zone of PaS
Mus musculus, Enrichr library Allen Brain Atlas

Set type: genes expressed above or below the brain average in a brain structure
Resource: http://www.brain-map.org/

Up-regulated or higher (301):
Grp Abcb7 Dcc Adam17 Adam29 Adcy8 Adgra3 Adgrf2 Aebp1 Aga Agbl3 Agpat2 Angpt1 Ankrd17 Ap1m2 Arg2 Arhgap19 Arhgap26 Arhgap28 Arhgap5 Arhgef16 Arsi Arx Asap1 Atf7
Atp12a Bik Bmp3 Bmp4 Bmp8a Brd9 Btn2a2 C3ar1 Ca1 Cpb2 Casp4 Cbln3 Cbr3 Ccdc86 Ccin Ccl4 Ccn1 Ccn2 Ccnb3 Cd300lf Cd3e Cd44 Cdc14a Cdc25b Cdc25c
Cdh20 Cdk2 Cdrt4 Cercam Chl1 Chsy3 Cip2a Cldn1 Clec12a Cox4i2 Cplx3 Cpt1c Creb5 Crx Csf3r Cst6 Ctsg Cutc Ahrr Cytl1 Ddx19a Dkk1 Dkk3 Dnajb8 Dok5
Dppa2 Dsc3 Dsg2 Dtymk E2f8 Efcab7 Efemp1 Elf1 Enam Entpd8 Hlf Epha4 Esyt3 Exoc3l F3 Fabp6 Fbln1 Fbxl5 Fcer2a Fcgrt Fdx1 Fgf7 Fiz1 FLJ22184 Fn1
Foxd1 Foxd3 Frem2 Gabra5 Gdf5 Gli3 Gng12 Gnpnat1 Gosr1 Gpd2 Gpr161 Gpr33 Grm2 HIST2H2BF Hs6st3 Hsd17b6 Htr1a Icmt Ier5 Igdcc3 Il1f10 Il1rapl2 Il20rb Itgb3bp Itgb7
Itln1 Khdrbs2 Khdrbs3 KIAA1804 Kif23 Sco1 Klf5 Knl1 Lama3 Lct Lgals4 Lhx1 Lhx2 Lhx4 Lins1 Lipm LOC102723545 LOC730159 Loxl2 Loxl4 Lrit2 Lrrc19 Lrrc25 Lrrc8b Lrtm1
Mad2l1bp Mdp1 Msr1 Myadm Mybl1 Mybpc3 Myl2 Myocd Naa16 Naa20 Necab1 Neurod6 Nfix Nkg7 Noazfp Npy1r Nr3c2 Nr4a2 Nras Nrk Nrp1 Nt5c1b Ntsr1 Ntsr2 Omd
Opn1mw OR11L1 Id3 Or56a3 Or5ar1 Or6a2 P2ry6 Parp14 Pcdha1 Pcdhb12 Pcdhb4 Pdlim1 Pgm2 Pitx3 Piwil4 Pkdrej Pkhd1l1 Pla2g15 Plch1 Plcxd3 Ccn3 Podnl1 Pole Polr2c Pou5f1
Prg2 Prrg4 Pth1r Pth2r Ptpn7 Rag1 Rbl1 Rbm6 Rell1 Rgs18 Rhbdd3 Rhbg Rhcg Rnase12 Rnf111 Rnf43 Rph3al Rspo2 Rxfp1 Rxfp2 S100g Samd7 Satb1 Satb2 Serpinb13
Sfrp5 Sgcd Sinhcaf Six5 Slamf1 Slamf6 Slc14a2 Slc15a1 Slc16a12 Slc16a5 Slc17a3 Slc17a4 Slc1a2 Slc25a43 Slc25a47 Slc26a1 Slc2a10 Slc30a7 Slc39a11 Slc6a12 Slmap Smpdl3b Spata19 Spatc1 Spib
Spint1 St3gal1 Stab1 Stard6 Stk17b Sun5 Taar9 Tafa2 Tcf4 Tdrd6 Tekt3 Tekt5 Terf2 Terf2ip Tgif2lx1 Thbd Thbs4 Tinag Tle3 Tle4 Tlx1 Tmc1 Tmem100 Tmem221 Tmem236
Tmem44 Tmem45b Tnfaip8l3 Tnfsf15 Top2b Tox Trhde Trib2 Trim59 Trmt9b Trps1 Trpv6 Tslp Ube2i Ube2l6 Ubxn2b Ushbp1 Vezf1 Wfdc8 Wtip Xrcc3 Zbtb16 Zbtb33 Zfp473 Zfp64
ZNF729

Down-regulated or lower (300):
Abhd4, Abt1, Acly, Adam11, Adgrf5, Adhfe1, Agrn, Alms1, Ampd2, Amy2b, Ankfn1, Ano10, Apc2, Apeh, Arl10, Art3, Atox1, Atp11c, Avil, B4galnt2, Baiap3, Bank1, Batf, Bcl2, Bpnt2,
C14ORF166, C14ORF80, C15ORF26, C16ORF52, C16ORF54, C1ORF174, C1ql4, C20ORF141, C20ORF196, C22ORF23, C3ORF20, C9ORF69, Cacng4, Capn5, Casr, Cat, Ccdc66, Ccl11, Ccndbp1, Cdc37l1, Cdc50b, Cdk5, Cdkl1, Cdr2, Cep120,
Chaf1a, Chordc1, Chst7, Clca2, Cldn12, Col16a1, Col6a6, Copg2, Coq7, Cox19, Cpsf2, Crebl2, Crebzf, Cst8, Ctns, Cyth2, Dcun1d4, Dennd2c, Derl3, Dguok, Dhrs13, Dlk1, Dnajb4, Dnajc25, Drc7,
Drd5, Dtd1, Dtwd2, Dydc2, E4f1, Ece2, Ech1, Efhc2, Eif3f, Enpp4, Entpd2, Etfdh, Evx1, Fam20c, Fam81b, Farsa, Fastkd2, Fcf1, Fggy, Fibp, Fig4, Fmnl3, Folr2, Fpgs, Gabrg1,
Gabrq, Gkap1, Glyat, Gnb3, Gng7, Golgb1, Gpr75, Gprc5b, Gpx2, Gpx3, Grhl2, Gtf2ird1, Gtf3c5, Gtf3c6, Hapln2, Hexim2, Idh2, Ift52, Immt, Iscu, Isl1, Jkamp, Kifc3, Klhl1, Klhl29,
Klk6, Lancl3, Ldlr, Lipt2, Lmcd1, LOC101929469, Lpcat1, Lpin1, Lrrc27, Lrrc8c, Lyrm4, Mab21l2, Magohb, Mesd, Mgarp, MGC50722, Mmel1, Mmp15, Mmp7, Mpnd, Mrpl19, Mtor, Mttp, Musk, Mxd3,
Myh10, Nanos3, Nap1l4, Nat1, NAT6, Nav1, Ndufaf1, Nenf, Nfatc1, Nfatc2, Noc3l, Myc, Nol7, Notch4, Nrg2, Nrip2, Nsfl1c, Nsrp1, Nsun4, Ntaq1, Oasl2, Olig3, Orai1, Osbpl5, Ostc,
Pappa2, Paqr5, Parn, Pcyox1l, Pdcl3, Pdyn, Peg10, Pgk1, Pgrmc2, Phactr4, Phb1, Phf6, Phlpp2, Pik3r4, Pkn2, Plcb4, Pld5, Plekhm3, Plg, Plin3, Poldip3, Ppfia1, Ppm1n, Ppp1r3f, Ppp4c,
Ppp4r1, Prdx5, Prkca, Prkch, Prpsap2, Ptbp2, Ptk6, Pym1, Qtgal, Rab37, Ranbp17, Rassf6, Rassf8, Rbbp6, Ret, Rassf4, Rit1, Rnf152, Rpp30, Samhd1, Scg2, Scn10a, Sfrp2, Sigirr, Slbp,
Slc18a2, Slc25a25, Slc25a34, Slc30a9, Slc35d2, Slc38a10, Slc5a9, Slc6a11, Snrnp48, Sos2, Sox15, Sox5, Spag7, Srd5a3, Srsf1, Sufu, Syt4, Tafa5, Tapbp, TAS2R16, Tasp1, Tbc1d10c, Tbk1, Tbx2, Tcerg1l,
Tead4, Tfap2d, Tfpi, Tgds, Timcc, Timm23, Tjp3, Tkt, Tll2, Tm4sf20, Tm9sf4, Tmbim1, Tmc4, Tmem59, Tmem67, Tmf1, Tnks, Top1mt, Top3a, Trex1, Trim26, Trim39, Trim56, Trip11, Tssk4,
Tyw3, Ube2o, Ubl4a, Ufsp1, Upk1b, Vars1, Vasp, Vat1, Vat1l, Veph1, Vps4b, Wdr35, Whamm, Ythdc1, Zbtb7b, Zdhhc22, Zfhx3, Zfp1, Zfp217, Zfp276, Zfp30, Zfp462, Zfp521, Zfp608, Zmpste24
